HOXA6
Homo sapiens, Harmonizome dataset MotifMap Predicted Transcription Factor Targets

homeobox A6. In vertebrates, the genes encoding the class of transcription factors called homeobox genes are found in clusters named A, B, C, and D on four separate chromosomes. Expression of these proteins is spatially and temporally regulated during embryonic development. This gene is part of the A cluster on chromosome 7 and encodes a DNA-binding transcription factor which may regulate gene expression, morphogenesis, and differentiation. [provided by RefSeq, Jul 2008] (NCBI Entrez Gene Database, 3203)

Set type: transcription factor
Association: target gene-transcription factor associations predicted using known transcription factor binding site motifs
Measurement: association by computational motif search

Genes (2):
- NR2F1-AS1 (NR2F1 regulatory antisense RNA 1)
- SMARCA2 (SWI/SNF related BAF chromatin remodeling complex subunit ATPase 2)
